Organism: Caenorhabditis elegans
Source: Alliance of Genome Resources disease annotations
Evidence codes: IMP mutant phenotype

Associated genes (1):
- madd-2 (E3 ubiquitin-protein ligase TRIM9): implicated, IMP (tr103) PMID:20627078; IMP (tr96) PMID:20627078; IMP (tr101) PMID:20627078

Disease: Opitz GBBB syndrome
A syndrome that is a congenital midline malformation syndrome that is characterized by hypertelorism, hypospadias, cleft lip/palate, laryngotracheoesophageal abnormalities, imperforate anus, developmental delay, and cardiac defects and that has material basis in mutation in the MID1 gene on chromosome Xp22.
Identifier: DOID:0080697
Synonyms: BBBG1; GBBB1; GBBB syndrome; hypertelorism-hypospadias sydrome; hypertelorism with esophageal abnormalities and hypospadias; hypertelorism with esophageal abnormality and hypospadias
Parent terms: is a X-linked recessive disease; is a hypospadias; is a cleft palate; is a Hypertelorism; is a Telecanthus
